Organism: Sus scrofa
Source: Gene Ontology annotations
Aspect: cellular component
Evidence codes: IBA biological aspect of ancestor

Genes annotated directly (1):
- ZNF207 (zinc finger protein 207): is active in, IBA

GO term: spindle matrix
A proteinaceous, nuclear-derived structure that embeds the microtubule spindle apparatus from pole to pole in a microtubule-independent manner during mitosis.
Identifier: GO:1990047
Parent terms: is a cellular anatomical structure; part of cytoskeleton
